Organism: Gallus gallus
Source: Gene Ontology annotations
Aspect: molecular function
Evidence codes: IEA electronic annotation

Genes annotated directly: enables, IEA (5):
- ARNT
- NCOA2 (nuclear receptor coactivator 2)
- TBP (TATA-box binding protein)
- ARNT2
- TAF4 (TATA-box binding protein associated factor 4)

GO term: aryl hydrocarbon receptor binding
Binding to an aryl hydrocarbon receptor.
Identifier: GO:0017162
Parent terms: is a signaling receptor binding; is a RNA polymerase II-specific DNA-binding transcription factor binding
